Organism: Candida albicans SC5314
Source: Gene Ontology annotations
Aspect: molecular function
Evidence codes: IBA biological aspect of ancestor; IEA electronic annotation

Genes annotated directly (4):
- CAALFM_C109020WA (uncharacterized protein): contributes to, IBA
- NAD1: contributes to, IBA
- NAD4: contributes to, IBA
- YMX6 (Ymx6p): enables, IEA

Further genes annotated to more specific terms (10):
FESUR1, NAD6, NAD2, NAD3, ALI1, NAD5, CAALFM_CR10140WA, NAD4L, NDH51, NUC2

GO term: NADH dehydrogenase activity
Catalysis of the reaction: NADH + H+ + acceptor = NAD+ + reduced acceptor.
Identifier: GO:0003954
Parent terms: is a oxidoreductase activity, acting on NAD(P)H
Child terms with annotated genes: NADH dehydrogenase (ubiquinone) activity (12)
